# inositol phosphorylation (GO:0052746)

Organism: Drosophila melanogaster
Source: FlyEnrichr library GO Biological Process GeneRIF Predicted zscore
Set type: genes predicted for the term from their co-expression with genes already linked to it

Genes (66):
rhea, numb, cno, Tnks, vari, trn, Egfr, DCP2, Mad, sas, Inx3, Utx, klar, mav, Inx2, Delta, ds, PlexA, uif, kug, magu, exd, Dys, Ptp69D, wg,
AGO1, Ephrin, psq, Lrrk, sdk, wnd, dpp, Sxl, CtBP, ed, Atg17, Fas3, PlexB, jvl, ec, MED24, 18w, dlp, Pcf11, scrib, pyd, ft, bowl, ci, EcR,
rols, Tollo, Ptp10D, ck, tkv, shg, gukh, Gli, N, Nrx-IV, Cad99C, Eph, heph, fz, sinu, Cnot4
